atrial cardiac muscle cell development
Gallus gallus, Gene Ontology annotations

The process whose specific outcome is the progression of an atrial cardiac muscle cell over time, from its formation to the mature state. Cardiac muscle cells are striated muscle cells that are responsible for heart contraction. The atrium is the part of the heart that receives blood into the organ.

Identifier: GO:0055014
Synonyms: atrial cardiomyocyte development; atrial heart muscle development
Parent terms: is a cardiac muscle cell development; part of atrial cardiac muscle cell differentiation
Aspect: biological process
Evidence codes: IEA electronic annotation; IMP mutant phenotype

Genes annotated directly (2):
- P29616: involved in, IMP PMID:15735645
- FHL2 (four and a half LIM domains 2): involved in, IEA
